Organism: Homo sapiens
Source: ChEA3 tissue library, fibroblast
Content: genes co-expressed with the factor in samples of this tissue

Co-expressed genes (300):
BARHL2, HEY1, CDX2, POU4F1, PDX1, PRDM13, HOXD13, ZNF768, LBX1, E2F6P4, RHOXF1P3, RPS2, NKX2-4, EN2, DUSP15, NUP62CL, ZNF703, AMOT, ESX1, KRTAP19-1, NHLH2, RADX, HMX1, DADB-110M10.7, XXBAC-BPG32J3.19,
SPDYC, CD207, SMIM45, CLEC4F, HOXB9, SHISA8, RPL39, RP6-24A23.6, SPINK2, FOXC1, CA2, RPS4X, GBX1, CYP4F32P, ZCCHC12, HS6ST2, HAPLN2, MAGEB18, CA8, GPR27, IRS4, RHOXF1, HELT, FLT4, CBY2,
CKMT1B, CDC25A, TAS2R2, CSNK1E, PYGL, OLIG1, RPL41P2, CDC7, CRYGD, FOXN4, PRSS30P, COQ8A, H1-0, TUBBP5, TOMM20, TRAV19, ABCC8, RP11-364B14.3, EEF1G, BCOR, CSPG5, RHOXF1P1, RAC3, AP000936.1, MAPK15,
RPL4, RNF138, CEBPG, KLHL14, PARP1, FOXRED2, DIPK1B, EMD, SLAIN1, EXO1, CDT1, RBM11, TSC22D3, GSTM3P1, RPL36A, IGLVIVOR22-1, RPL29, DUSP9, TRAV18, CEBPA, CKMT1A, DHFR, MAGEB2, LUZP4, ZNF711,
NUP133, BEX2, LRFN1, SLC44A5, PRRT4, TP73, MST1, PAN2, AK2, EZHIP, USP1, RPRD1A, RACK1, PLS3, MYO3A, RP11-392E22.5, MAZ, C2orf72, BMP7, MAGEA11, MNX1, TAF5L, ZNF24, HPCAL4, HDAC1,
MPPED1, SOWAHA, ALX1, SCML1, DMRT3, AMBN, MAGEA2B, OLIG2, FAM199X, RPSA, LHX6, TMEM74B, MIEF1, H2BW1, PRR14, ZBTB33, MST1P2, AL589743.1, KRTAP19-3, YARS1, RPS6, GPR50, HES4, HMGN1, CRYGFP,
PPP1R8, GPC3, GRK6, MZT1, ZNF664, ADCK2, SYNGR4, ZBBX, VARS2, RPL24, EMX1, PDXP, CNPY1, PROK2, CKB, TRIM10, CYP4F33P, DPYSL5, GDI1, RPS18, MARCKSL1, RASGEF1C, OTX1, RPL18, LBR,
RPL7A, CRYGC, NKRF, RPL3, ALDH5A1, PYCR2, RPL8, GLO1, AHCYP2, AC111200.7, RNF40, ANKRD34B, NUP210, KHDRBS1, RBBP4, CTD-2350C19.5, ATF4, HOOK1, SERBP1, LRATD2, ISYNA1, RPA2, CCDC117, RP5-862P8.2, ZNF503,
ST13, RPS7, RPS17, CALCB, DACH1, SYT9, DDX17, MYBL2, PAGE4, HOXD10, MAGEA2, TDRD5, NUP205, AD000091.3, PNMA8A, AC073464.7, MAPK8IP2, DCLRE1A, RPS8, RIOK3P1, RPL9, TBC1D4, SNX10, DENND11, RBBP7,
GLB1L2, ZBED10P, RFC5, LMTK1, PHF10, COCH, HIC2, XCL2, HOXC13, DERL3, CRKL, PRCC, DIS3, RPL26, NRARP, RPS2P5, CSAG3, DSC3, COL2A1, BEX5, AGAP3, MAP7D2, SDE2, RRP1B, FANCI,
FAM27E3, CCT4P1, DDIT4, FOXA1, RP13-346H10.2, RPS10, C1orf35, HNRNPA1, XK, LIN9, OBI1, NCBP2L, ASNS, ELP1, MPI, HIRIP3, OR13Z2P, BCL7A, GOLGA2P7, JAG2, MRPL37, RPS15AP9, RPL6, DLX4, RP11-214N15.5,
TMEM132E, RP11-126D17.1, TMUB1, RPL34P33, SEPHS2, AGTR2, PYGO2, SESN2, SGSM3, CYCSP48, EEF2, WDR6, RP11-305L7.5, DARS2, KRT8P5, RP11-538P18.1, DUS1L, DEAF1, AC006445.6, EPB41, ANKRD26P3, RP11-452K20.1, RP11-147K6.2, RP11-44N17.1, PGAM1P2

Transcription factor: NKX2-5 (NK2 homeobox 5)
